EPHA7 (EPH receptor A7)
Homo sapiens, KEA3, ARCHS4.coexp library

Content: genes co-expressed with the kinase across public RNA-seq samples

Co-expressed genes (300):
PHF21B, TMEM47, MID1, TRH, PCDH19, NCAM1, CNTNAP2, ZNF286A, DIXDC1, DPY19L3, ZNF704, ADD2, ENAH, CACHD1, SALL3, SOX11, NINL, MAGED4B, MYT1L, MYH10, KIFAP3, IL17RD, RBFOX2, CEP170, BCL11B,
DACT1, KIAA1549, NEBL, FOXG1, ADGRL3, FHOD3, KLHL15, MYOCD, CECR2, MIB1, DPYSL2, CRB2, PANK3, ZIC2, ROBO1, CCDC177, OPCML, MEIS2, ZFPM2, LRRC49, STON1, TNKS, TUBB2B, ANK2, TECRL,
COL4A5, ROBO2, NNAT, LIX1, AMER2, FILIP1, TUBB, NAP1L3, NOS1AP, ZNF322, TMEFF1, ZIC1, RSPO3, ARHGAP5, IRS4, SLC8A1, SDK2, CRMP1, NLGN1, MPPED2, NBEA, TRIM2, PTBP2, EPHA3, WNT2B,
NR2F1, SALL2, CDH2, KLHL23, TUB, MARK1, PSD3, SLC6A15, PPFIA2, CDON, RAB42P1, SORBS2, CDH6, MAP1B, WNK3, RCOR2, EPHA5, CHD7, NUDT3, MN1, ADNP, PHF6, LIN7A, ARL5B, PLCH1,
TULP4, ZNF608, PHIP, NHSL1, FNBP1L, EPHA4, JAKMIP2, PLN, BCL11A, TMSB15A, FUBP1, ABI2, MPDZ, PRRC2B, WLS, GLI3, ADGRL2, GREB1L, ST6GAL2, FBN2, MARCHF6, IGF2BP1, TAOK1, NFIB, MACROH2A2,
RYR2, NEXMIF, POGZ, RNF182, LRCH2, TTC3, NDST4, FAM171B, CADM1, NELL2, ADGRV1, NKAIN1, USP22, KIF21A, NEUROD6, ZFHX4, TENM3, NREP, FZD3, SLC44A5, BCL9, ZNF423, MAP6, STMN1, COL26A1,
BARHL1, RUNX1T1, PTPRG, APC, ZDBF2, SMO, ASXL3, TENM4, GJC1, MAGI1, CSRP2, THSD7A, PTPRD, HNRNPA1, INPP5F, WSB1, ST8SIA2, HS6ST2, MYEF2, PPP1R9A, PLEKHA8, PRTG, MAPK10, AFDN, ADAMTS9,
DOK6, CTNNA3, CDK5R1, BOC, FAT3, KDM5B, ZNF536, LRP6, CLASP1, SOX12, NTRK3, TBX20, TIA1, PYGO1, FUT9, NEO1, KIF1B, SEMA3A, PPP2R2B, EFR3B, CLASP2, ZC2HC1A, OTX1, ZNF532, AUTS2,
TPBG, SLC25A16, LMO3, CKAP5, TCF4, WNT3A, TCAF1, CTNND2, XPO4, HDAC2, PNMA8A, FIGN, GUCY1A2, COL4A6, SORCS1, CAMKV, SKA2, SHISA2, PLEKHA5, DPYSL5, DZIP1, FAT4, XPR1, DRAXIN, CTNNA2,
GRIA1, UBTD2, ATRX, CXADR, ZIC5, ZBTB18, RSPO2, ERC2, ATAT1, ADGRB3, ARHGEF9, WASF3, CAND1, GSTA4, AKT3, IGDCC3, SKIDA1, ISYNA1, TUBA1A, STOX2, ILDR2, ACVR2B, MAGED1, DENND5B, PCDHB2,
MARCKSL1, VANGL2, CCDC160, ZNF521, GDF7, DCX, CAP2, PBX1, EFNB2, DAB1, KIDINS220, PGAP1, EML1, GRIP1, SOX21, ETNK1, RCN2, DMD, MEST, SCN3A, MLLT11, EIF4G3, KCNT2, SOX4, HACD3,
CBX5, TSPAN18, RUFY3, SMARCA1, PTPN13, TP53BP1, SOX5, DGKI, PFN2, NFIA, ZNF711, SEPTIN3, LRRTM4, MAP2, AGO1, PTPRO, AKAP6, SPIN1, KCNQ3, ADAM23, CASK, YWHAE, MSANTD3-TMEFF1, DACH1, CSRNP3
